# PANC1005

Organism: Homo sapiens
Source: Harmonizome dataset CCLE Cell Line Gene CNV Profiles
Set type: cell line
Association: gene-cell line associations by copy number variation of gene across cell lines
Measurement: copy number variation by microarray

disease: adenocarcinoma; same patient as PL45 (Cell Line Ontology, CLO_0008380)

High copy number (303):
C8A, SORCS1, AP2B1, RASL10B, PGBDF, MMP28, GAS2L2, CCL15-CCL14, CCL14, TAF15, CCL15, CCL23, CCL16, CCL5, RDM1, LYZL6, CCL18, CCL4, CCL3, HEATR9, EPN3, CACNA1G-AS1, SPATA20, MYCBPAP, ACSF2,
CHAD, RSAD1, KRTAP4-9, KRTAP4-1, KRTAP4-2, KRTAP4-6, KRTAP4-4, KRTAP4-5, KRTAP4-3, KRTAP9-1, KRTAP4-12, KRTAP4-11, KRTAP9-4, KRTAP9-9, LRRC59, EME1, MRPL27, KRT39, KRTAP3-1, KRT40, KRTAP3-2, KRTAP3-3, KRTAP1-5, KRTAP1-3, KRTAP1-1,
KRTAP2-3, KRTAP2-2, KRTAP2-1, XYLT2, KRTAP2-4, WFIKKN2, ABCC3, LUC7L3, TOB1, ANKRD40, TOB1-AS1, ZNF652, LOC284080, DLX4, DLX3, TRG-AS1, TMEM92, NGFR, KRTAP4-8, COL1A1, PPP1R9B, SGCA, H1-9P, PHB1, ITGA3,
NXPH3, SAMD14, PDK2, CACNA1G, SPOP, KRTAP4-7, SLC35B1, TAC4, FLJ45513, KAT7, KRTAP9-2, GHDC, KCNH4, HCRT, PLEKHH3, CCR10, TUBG2, TUBG1, CNTD1, WNK4, VPS25, COA3, RAMP2-AS1, RAMP2, FAM117A,
LOC100506274, GRASLND, CMPK2, RSAD2, RNF144A, HSPB9, KAT2A, RAB5C, DHX58, NKIRAS2, NKAIN3, HSD17B1, SYT2, LOC146481, DNAJC7, CNP, PPIB, SNX22, SNX1, STIM1, COASY, PSMC3IP, MLX, CNTNAP1, RRM1,
MIR5010, NAGLU, NBR2, LOC100506082, ZNF385C, LOC100130700, RND2, VAT1, RUNDC1, RPL27, PTGES3L, IFI35, BECN1, STAT5B, CIAO2A, LINC00299, LINC00671, AOC2, AOC4P, G6PC1, AOC3, RETREG3, AARSD1, PTGES3L-AARSD1, PSME3,
CSNK1G1, KRT23, ATP6V0A1, ID2, EZH1, LOC400940, STAT5A, LOC283914, LINC00487, KRT14, KRT9, SILC1, UBTF, KRT13, LINC00974, ODAD4, SLC4A1, KRTAP17-1, KRTAP16-1, DOCK10, CAVIN1, KLHL11, KLHL10, STAT3, KRT19,
KRT15, ATXN7L3, TMUB2, HROB, ASB16-AS1, ASB16, EIF1, SOX11, LINC01249, SLC25A39, KRT38, LOC100505782, KRT32, KRT35, KRT36, KRT31, KRT37, ACLY, KRT33A, KIDINS220, NT5C3B, ITGA2B, KRT17, KRT42P, KRT16,
GRN, FAM171A2, G6PC3, TMEM101, NAGS, LSM12, GAST, GPATCH8, HAP1, RUNDC3A, CD300LG, FAM215A, FKBP10, P3H4, HDAC5, JUP, PPY, PYY, MIR2117, LINC01304, KRT33B, TMEM106A, CCDC200, SPATA31A6, MBOAT2,
GJC1, HIGD1B, FZD2, TBC1D3H, LINC01115, DBF4B, HEXIM2, HEXIM1, PXDN, MPP2, NBR1, ARL4D, GFAP, DNAAF19, C1QL1, ALKAL2, ACP1, KIF18B, ADAM11, EFTUD2, TMEM18, DCAKD, CCDC43, ETV4, DHX8,
ALLC, SH3YL1, TPO, ACBD4, MYT1L-AS1, MEOX1, FAM110C, MPP3, ARHGAP27, FMNL1, MEIOC, RPS7, RNASEH1-DT, COLEC11, SOST, DUSP3, LINC02210, MYT1L, NMT1, MAP3K14, MAP3K14-AS1, SPATA32, ARF2P, CFAP97D1, TBC1D3C,
RNASEH1, ADI1, TRAPPC12, LOC644172, SPPL2C, LRRC37A4P, DHRS11, MRM1, MAPT-IT1, MAPT-AS1, ZNHIT3, PIGW, RPRML, MIR5089, WNT9B, GOSR2, WNT3, KRT34, MYO19, ZNF700, TMPRSS2, ZNF439, ZNF69, STH, LHX1,
ZNF491, ZNF440, MYL4

Low copy number (443):
PTAFR, KIR2DS4, ABCG2, LINC00305, UTP18, LARGE1, OR2L13, SPAG9, NME1-NME2, NME1, NME2, CRSP8P, MBTD1, FAM74A4, NCAM2, MTMR4, SEPTIN4, PPM1E, LOC284294, TMEM100, PCTP, RAD51C, HLF, MMD, MTVR2,
MIR3614, COIL, SCPEP1, GPR171, AADACP1, SUCNR1, MBNL1-AS1, IGSF10, AADACL2, CLRN1-AS1, TRIM25, DGKE, RNF126P1, AKAP1, NOG, C17orf67, GPR87, LINC00842, LINC02089, KIF2B, MIR5186, COX11, TEX14, TRIM37, P2RY13,
CUEDC1, HSF5, ZNF14, MIR142, MIR4736, TOM1L1, STXBP4, SUPT4H1, TSPOAP1-AS1, P2RY14, P2RY12, OR4D1, MSX2P1, DYNLL2, VEZF1, SRSF1, MRPS23, DONSON, SON, OR4D2, ANKFN1, RNF43, TMEM14EP, CRYZL1, GART,
ATP5PO, SLC5A3, MRPS6, LPO, MKS1, EPX, LINC00310, KCNE2, SMIM11, PPIH, RIMKLA, IL10RB-DT, IL10RB, DNAJC28, ZMYND12, PPCS, LINC00649, IFNAR2, LINC01548, MPO, TSPOAP1, IFNAR1, MED12L, TMCO2, RLF,
CAP1, OLIG1, TMEM50B, YBX1, C1orf50, LOC100129924, CLDN19, P3H1, SVBP, ERMAP, IFNGR2, PPT1, CCDC30, ZMPSTE24, COL9A2, DMAP1, AADAC, OLIG2, ZNF691, CLIC6, MFSD2A, TMEM53, KIF2C, CDC20, MPL,
MED8, ELOVL1, HYI, UROD, GUCA2B, CFAP57, TIE1, EBNA1BP2, TMEM125, CFAP144, C1orf210, SLC6A9, CCDC24, MIR4711, HMGN1, BRWD1-AS1, MIR5584, ZFP69B, ZNF684, NDUFS5, CYP2J2, PAXBP1-AS1, EPCIP, SYNJ1, CFAP298,
SNORD38A, RPS8, SNORD55, SNORD38B, SNORD46, LINC00160, SNORA55, BMP8A, HEYL, MYCL, TRIT1, SZT2, HECTD3, TACSTD2, GUCA2A, MACF1, SH3BGR, SLC2A1-DT, SMAP2, HPDL, TOE1, MUTYH, LINC01144, AKR1A1, CCDC163,
MMACHC, PRDX1, PLK3, EIF2B3, BEST4, DYNLT4, BTBD19, LINC00159, PAXBP1, EPCIP-AS1, MBNL1, KLF17, PLPP3, ARMH1, TCP10L, SNORA80A, URB1-DT, EVA1C, PABPC4, EDN2, PPIE, CITED4, MIR4760, B4GALT2, EXO5,
MIS18A, RSPO1, GNL2, DNALI1, EPHA10, AIRIM, CDCA8, SLFNL1-AS1, CTPS1, SLFNL1, SCMH1, B3GALT5-AS1, MIR5581, SNIP1, MEAF6, B3GALT5, HOOK1, PSMG1, BRWD1, C1orf87, SLC2A1, GET1, MYSM1, LCA5L, MANEAL,
C1orf122, YRDC, MTF1, IGSF5, ARTN, RHBDL2, ATP6V0B, FOXJ3, KNCN, MKNK1-AS1, KDM4A, KDM4A-AS1, HPSE2, JUN, NT5C1A, PPIEL, NASP, CCDC17, URB1, MRAP, MIR30C1, MIR30E, NFYC-AS1, KCNQ4, ZFP69,
RPS15AP10, TMEM69, GPBP1L1, KLHL27, DSCAM-AS1, JUN-DT, ITSN1, CBR1, SETD4, CBR3, SF3A3, INPP5B, FHL3, POU3F1, UTP11, CHAF1B, MORC3, DPH2, PTCH2, ATPAF1, MIR802, RCAN1, EFCAB14-AS1, MOB3C, MKNK1,
TEX38, SOD1, SCAF4, BMP8B, LINC01426, LINC00114, NSUN4, FAAH, UQCRH, TSPAN1, LRRC41, POMGNT1, LURAP1, ZC3H12A, RIMS3, HPCAL4, GJA9, MYCBP, GJA9-MYCBP, RRAGC, DSCAM-IT1, ETS2, LINC00323, PLAC4, MIR3197,
LINC01343, MIR3659, PCP4, ST3GAL3, DMBX1, SIM2, ZMYM1, OXCT2, KRTAP19-8, IPO13, RAD54L, SFPQ, COL8A2, ADPRS, LITATS1, KCNE1, ZSWIM5, NFYC, DSCR8, DSCR4, DSCR10, CYP4Z2P, CYP4B1, CYP4A11, TAL1,
PDZK1IP1, CYP4Z1, HAO2, BACE2, ZMYM6, FOXE3, FOXD2-AS1, FOXD2, CMPK1, TESK2, C1orf216, CLSPN, NCDN, HUNK, PIGP, PTPRF, KRTAP11-1, KRTAP21-2, KRTAP21-3, KRTAP21-1, KRTAP7-1, WASHC2A, MIR4255, TEKT2, HSD52,
OMA1, MIR4794, MAP7D1, EFCAB14, LINC00853, CYP4A22, HSD3B2, WARS2, CSF3R, OSCP1, MRPS15, TBX15, MAST2, TMEM35B, LOC653160, LINC00189, ERI3, GRIK1-AS1, TFAP2E, PSMB2, RUNX1-IT1, RNF220, DSCR9, LINC00113, PKNOX1,
U2AF1, AGO1, NDUFV3, KRTAP8-1, LOC729732, MX2, STK40, MNMIP1, EVA1B, LRRC3, LRRC3-DT, CFAP410, KRTAP10-2, KRTAP10-1, KRTAP10-3, TSPEAR-AS2, KRTAP10-6, KRTAP10-4, KRTAP10-5, TRAPPC3, LOC100133286, LTN1, AGO3, VPS26C, TTC3,
SERBP1, RIPPLY3, CBS, DEPDC1, RPE65, KRTAP12-2, KRTAP12-1, KRTAP10-8, KRTAP12-3, KRTAP12-4, KRTAP10-11, KRTAP10-9, KRTAP10-10, KRTAP20-4, KRTAP20-1, KRTAP6-2, KRTAP22-1, KRTAP6-1, KRTAP22-2, KRTAP6-3, KRTAP20-3, KRTAP20-2, SUMO3, ADAMTS1, LINC01547,
IL12RB2, THRAP3, UBE2G2, AIRE, PFKL, MIR3671, MIR101-1, ICOSLG, KRTAP15-1, KRTAP13-4, KRTAP13-3, GATD3, PWP2, RSPH1, KCNJ15, LOC100129027, TFF1, ZMYM4
